# chr28 1360673 1402815

Organism: Gallus gallus
Source: miEAA, miRBase Cluster precursor

microRNAs (2):
gga-mir-1774, gga-mir-6593
